# insulin receptor internalization

Organism: Sus scrofa
Source: Gene Ontology annotations
Aspect: biological process
Evidence codes: IEA electronic annotation

A receptor-mediated endocytosis process that results in the movement of an insulin receptor from the plasma membrane to the inside of the cell.

Genes annotated directly (1):
- LMBRD1 (LMBR1 domain containing 1): involved in, IEA

Identifier: GO:0038016
Parent terms: is a receptor internalization
